S1PR5 (Homo sapiens): relations recorded in MSigDB transcription factor motif sets

S1PR5 has its expression controlled by CEBPA; CEBPB; CEBPD; SP1.